mitochondrial outer membrane permeabilization involved in programmed cell death
Gallus gallus, Gene Ontology annotations

The process by which the mitochondrial outer membrane becomes permeable to the passing of proteins and other molecules from the intermembrane space to the cytosol as part of a programmed cell death process.

Identifier: GO:1902686
Synonyms: mitochondrial outer membrane permeabilization during programmed cell death; mitochondrion outer membrane permeabilization involved in programmed cell death; positive regulation of mitochondrial membrane permeability involved in PCD; positive regulation of mitochondrial membrane permeability involved in programmed cell death; positive regulation of transport across mitochondrial membrane involved in PCD; positive regulation of transport across mitochondrial membrane involved in programmed cell death
Parent terms: is a positive regulation of mitochondrial membrane permeability; part of programmed cell death
Child terms with annotated genes: positive regulation of mitochondrial membrane permeability involved in apoptotic process (6)
Aspect: biological process
Evidence codes: IEA electronic annotation

Genes annotated directly (2):
- PPIF (peptidylprolyl isomerase F): involved in, IEA
- SPG7 (SPG7, paraplegin matrix AAA peptidase subunit): involved in, IEA

Further genes annotated to more specific terms (6):
- ATF2 (activating transcription factor 2)
- BLOC1S2 (biogenesis of lysosomal organelles complex 1 subunit 2)
- BNIP3 (BCL2 interacting protein 3)
- RHOT1 (ras homolog family member T1)
- RHOT2 (ras homolog family member T2)
- VDAC2 (voltage dependent anion channel 2)
